Relations of Homo sapiens STRN4 in curated interaction databases, through Pathway Commons

STRN4 interacts with AGPS (BioGRID) [PMID 34079125]; AK5 (IntAct/BioGRID) [PMID 16169070]; APC (BioGRID) [PMID 18502210]; ASNS (IntAct/BioGRID/HPRD) [PMID 16169070]; ATG16L1 (BioGRID) [PMID 37689310]; BRCA2 (BioGRID) [PMID 27433848]; C9orf78 (BioGRID) [PMID 35241646]; CALM1 (HPRD) [PMID 10748158]; CALM2 (HPRD) [PMID 10748158]; CALM3 (HPRD) [PMID 10748158]; CAMK2B (IntAct/BioGRID) [PMID 32707033]; CAMK2G (IntAct/BioGRID) [PMID 32707033]; CAV1 (HPRD) [PMID 11707266]; CCT2 (IntAct/BioGRID) [PMID 18782753, 33961781]; CCT3 (IntAct) [PMID 18782753]; CCT4 (IntAct) [PMID 18782753]; CCT5 (IntAct) [PMID 18782753]; CCT6A (IntAct) [PMID 18782753]; CCT7 (IntAct) [PMID 18782753]; CCT8 (IntAct) [PMID 18782753]; CEP19 (IntAct/BioGRID) [PMID 26638075]; CFTR (IntAct) [PMID 36012204]; CLDN12 (IntAct/BioGRID/HPRD) [PMID 16169070]; CLEC14A (BioGRID) [PMID 23979707]; CLEC16A (BioGRID) [PMID 36538041].
STRN4 interacts with CNOT9 (BioGRID) [PMID 29395067]; CRK (IntAct/BioGRID) [PMID 25814554]; CSNK2A2 (BioGRID) [PMID 35271311]; CTTN (BioGRID) [PMID 35271311]; CTTNBP2 (IntAct/BioGRID) [PMID 18782753]; CTTNBP2NL (IntAct/BioGRID) [PMID 18782753, 24255178]; DCTN1 (BioGRID) [PMID 22939629]; DCTN2 (BioGRID) [PMID 22939629]; DDB1 (BioGRID) [PMID 22939629]; DDX39B (IntAct/BioGRID/HPRD) [PMID 16169070]; DFFA (IntAct/HPRD) [PMID 16169070]; DR1 (IntAct) [PMID 32814053]; DYNC1H1 (BioGRID) [PMID 22939629]; DYNLL1 (IntAct/BioGRID) [PMID 18782753, 20360068, 26496610, 33961781, 35271311]; DYNLL2 (IntAct/BioGRID) [PMID 18782753, 33961781, 35271311]; ECSIT (IntAct/BioGRID/HPRD) [PMID 16169070]; EEF1A1 (BioGRID) [PMID 22939629]; EEF1AKMT3 (BioGRID) [PMID 33961781]; EEF1B2 (BioGRID) [PMID 22939629]; ESR1 (IntAct/BioGRID) [PMID 31527615]; ESR2 (BioGRID) [PMID 29509190]; FGFR1OP2 (IntAct/BioGRID) [PMID 26496610, 33961781]; FILIP1 (BioGRID) [PMID 33961781]; FXR2 (BioGRID) [PMID 29395067]; GDF9 (IntAct/BioGRID/HPRD) [PMID 16169070].
STRN4 interacts with GEMIN2 (IntAct/BioGRID) [PMID 28514442, 33961781]; GIPC1 (IntAct/BioGRID) [PMID 29467281]; GOLGA1 (BioGRID) [PMID 34079125]; GOLGA2 (IntAct/BioGRID) [PMID 29568061, 34079125]; GOLGA6A (BioGRID) [PMID 33961781]; GOLGA8G (BioGRID) [PMID 33961781]; GTF3C3 (IntAct) [PMID 32814053]; HMGA1 (IntAct/BioGRID) [PMID 30021884]; HSCB (IntAct/BioGRID) [PMID 28380382]; HSPD1 (BioGRID) [PMID 22939629]; ISCA2 (BioGRID) [PMID 33961781]; JUN (IntAct/BioGRID) [PMID 20195357]; KCNK3 (IntAct) [PMID 36012204]; KLHDC2 (IntAct/BioGRID/HPRD) [PMID 16169070]; KRT8 (BioGRID) [PMID 34079125]; MAGEA1 (BioGRID) [PMID 26186194, 33961781]; MAP4K1 (BioGRID) [PMID 32640226]; MAP4K2 (BioGRID) [PMID 32640226]; MAP4K3 (BioGRID) [PMID 32640226]; MAP4K4 (BioGRID) [PMID 32640226, 35271311]; MCC (IntAct/BioGRID) [PMID 17353931]; MIF (IntAct/HPRD) [PMID 16169070]; MINK1 (IntAct/BioGRID) [PMID 32640226, 32707033, 33961781]; MOB4 (IntAct/BioGRID) [PMID 18782753, 19156129, 26344197, 37536630]; MOV10 (BioGRID) [PMID 22658674].
STRN4 interacts with MSANTD2 (IntAct/HPRD) [PMID 16169070]; MTG1 (BioGRID/HPRD) [PMID 16169070]; NBEA (IntAct/BioGRID/HPRD) [PMID 16169070]; NDN (IntAct/BioGRID) [PMID 32529326]; NHSL2 (IntAct/BioGRID) [PMID 28514442, 33961781]; NONO (BioGRID) [PMID 22939629]; NR1H3 (IntAct/BioGRID) [PMID 26186194, 28514442]; NTRK1 (BioGRID) [PMID 25921289]; NXF1 (BioGRID) [PMID 22658674]; PAXIP1 (BioGRID) [PMID 22990118]; PBDC1 (IntAct/HPRD) [PMID 16169070]; PCM1 (IntAct/BioGRID) [PMID 26638075]; PCOLCE2 (BioGRID) [PMID 26186194]; PDCD10 (IntAct/BioGRID) [PMID 18782753, 28514442, 33961781]; PI4KA (IntAct/BioGRID/HPRD) [PMID 16169070]; PIK3CA (IntAct) [PMID 34591642]; PIP (BioGRID) [PMID 33961781]; PLEKHA4 (BioGRID) [PMID 31091453]; PLP1 (IntAct/BioGRID) [PMID 28514442]; PLPPR3 (IntAct/HPRD) [PMID 16169070]; PPBP (IntAct/HPRD) [PMID 16169070]; PPP2CA (IntAct/BioGRID) [PMID 18782753, 19156129, 26496610, 28330616, 35271311]; PPP2CB (IntAct/BioGRID) [PMID 18782753, 19156129, 26186194, 26496610, 28514442, 33961781]; PPP2R1A (IntAct/BioGRID) [PMID 18782753, 19156129, 23443559, 26496610, 28330616, 33961781]; PPP2R1B (IntAct) [PMID 18782753].
STRN4 interacts with PPP2R2C (BioGRID) [PMID 26186194]; PRDM14 (IntAct/BioGRID) [PMID 28514442, 33961781]; PRKN (BioGRID) [PMID 35256949, 35509820, 35987950]; PRNP (BioGRID) [PMID 36543142]; PRPF19 (BioGRID) [PMID 29395067]; PSMA5 (BioGRID) [PMID 34831298]; PSMD13 (BioGRID) [PMID 22863883]; RABEP2 (BioGRID) [PMID 33961781]; RASSF3 (IntAct/BioGRID) [PMID 24366813]; REST (BioGRID) [PMID 27976729]; RET (BioGRID) [PMID 26638075]; RICTOR (BioGRID) [PMID 35973513]; RIGI (BioGRID) [PMID 32513696]; RMDN3 (BioGRID) [PMID 32877691]; RPL18 (IntAct/BioGRID) [PMID 30021884]; SHMT2 (BioGRID) [PMID 22658674]; SIKE1 (IntAct/BioGRID) [PMID 18782753, 26496610, 33961781]; SLC25A6 (IntAct/BioGRID/HPRD) [PMID 16169070]; SLMAP (IntAct/BioGRID) [PMID 24255178, 24366813, 26344197]; SNAP29 (IntAct/BioGRID) [PMID 26186194, 28514442, 33961781]; SPDL1 (BioGRID) [PMID 30258100]; SPINK2 (IntAct/BioGRID) [PMID 28514442]; SPRN (IntAct) [PMID 16169070]; STK24 (IntAct/BioGRID) [PMID 17353931, 18782753, 23455922, 32707033, 35271311]; STK25 (IntAct/BioGRID) [PMID 18782753, 23455922, 32707033, 35271311].
STRN4 interacts with STK26 (IntAct/BioGRID) [PMID 18782753, 23455922, 32707033, 35271311]; STK3 (IntAct/BioGRID) [PMID 24255178, 32707033]; STK4 (IntAct/BioGRID) [PMID 24255178]; STRIP1 (IntAct/BioGRID) [PMID 18782753, 22939629, 33961781]; STRIP2 (BioGRID) [PMID 33961781]; STRN (IntAct/BioGRID) [PMID 18782753, 24255178, 24366813, 26496610, 33961781]; STRN3 (IntAct/BioGRID) [PMID 18782753, 22863883, 24255178, 24366813, 26496610, 33961781 and 1 more]; STXBP4 (BioGRID) [PMID 33961781]; TCL1B (BioGRID) [PMID 26186194]; TCP1 (IntAct) [PMID 18782753]; TIPARP (BioGRID) [PMID 35439318]; TJP2 (BioGRID) [PMID 34079125]; TLE2 (BioGRID) [PMID 37689310]; TMOD1 (BioGRID) [PMID 34079125]; TNFRSF1A (IntAct/BioGRID) [PMID 28514442, 33961781]; TNIK (IntAct/BioGRID) [PMID 32640226, 32707033]; TNIP2 (BioGRID) [PMID 27609421]; TOP3B (BioGRID) [PMID 35748872]; TOX4 (BioGRID) [PMID 22939629]; TPTE2 (IntAct/BioGRID) [PMID 28514442, 33961781]; TRAF3IP3 (IntAct/BioGRID) [PMID 18782753, 28514442, 33961781]; TRIM25 (BioGRID) [PMID 29117863]; TRIM67 (BioGRID) [PMID 36215168]; TULP3 (BioGRID) [PMID 33187986]; USP15 (BioGRID) [PMID 29299163].
STRN4 interacts with UTP4 (BioGRID) [PMID 34079125]; WIPI2 (IntAct/HPRD) [PMID 16169070]; WNT7A (IntAct/HPRD) [PMID 16169070]; YPEL1 (IntAct/BioGRID) [PMID 28514442, 33961781]; ZBTB18 (HPRD) [PMID 16169070]; ZNF211 (IntAct/BioGRID) [PMID 28514442]; ZNF219 (BioGRID) [PMID 26186194]; ZNF223 (IntAct/BioGRID) [PMID 28514442, 33961781]; ZNF264 (IntAct/BioGRID) [PMID 28514442]; ZNF331 (IntAct/BioGRID) [PMID 28514442, 33961781]; ZNF444 (IntAct/BioGRID) [PMID 26186194, 28514442, 33961781]; ZNF550 (IntAct/BioGRID) [PMID 28514442, 33961781]; ZRANB1 (IntAct/BioGRID) [PMID 19615732, 23277359, 33853758, 35944360].